Organism: Caenorhabditis elegans
Source: Alliance of Genome Resources curated wild-type expression

Genes expressed here (5):
- egl-18 (Putative transcription factor egl-18): (Nematoda Life Stage, in situ reporter) PMID:11532911
- elt-6 (Transcription factor elt-6): (Nematoda Life Stage, in situ reporter) PMID:11532911
- hlh-2 (Helix-loop-helix protein hlh-2): (Nematoda Life Stage, immunohistochemistry) PMID:9187144
- pes-1 (Forkhead box protein pes-1): (Nematoda Life Stage, in situ reporter) PMID:8162851
- ten-1 (EGF-like domain-containing protein;Teneurin-1;Tox-GHH domain-containing protein): (Nematoda Life Stage, in situ reporter) PMID:15936327

Structure: ABplaapp
embryonic cell
Identifier: WBbt:0005896
Parent terms: is a embryonic cell
